# AT5G66940 binding targets (part 3 of 3)

Organism: Arabidopsis thaliana
Source: Plant Cistrome DAP-seq (O'Malley et al. 2016)
Assay: DAP-seq on native, methylated leaf genomic DNA
Peaks: 23854
Target rule: peak summit from 1,000 bp upstream to 200 bp downstream of the gene start

Genes with a peak near their start, continued:
AT5G07170, WPP3, CCB1, AT5G40270, AT2G32280, AT5G10040, AT5G09445, PRMT3, SINAT2, CXE5, AT4G26470, Kin3, ABCB21, BBX13, AT5G49950, AT1G17300, RXF12, AT4G39600, AT4G30040, AT2G24513, AT2G30670, JMJD5, GPP1, AT4G18850, AT3G52630,
NPG1, CYCP3;2, WHY3, NAP1;1, HSP70, IPK2a, SEP4, AT5G32440, AT1G15330, pPLAIIIbeta, AT1G70480, PPX2, AT2G46308, KUP9, GLTP3, AT5G35698, UBQ10, AT4G09490, HDG1, AT4G10940, AT1G20210, AT1G69252, AT2G37975, AT3G12730, AT2G04037,
GRX480, PRS, MAF1, LHCB2.1, MLP328, RIBA3, AT5G46960, AT4G16830, BRC1, BZIP53, SDG37, AT3G19680, AT1G36942, AT1G76350, AT1G76380, AT1G53030, AT5G65575, AT1G10750, AT3G10986, AT5G07580, AT5G41400, AT5G23480, AT3G51325, MAPKKK20, AT2G30690,
AT3G42130, AGL13, AT3G47130, SE, NUDT5, AT5G19960, AT1G80630, AT4G36140, CYP710A4, IQD25, AT3G43750, HMGB6, AT1G73850, CYCD3;2, AT5G59390, AT1G70120, AT4G33110, AT1G03820, AT1G13930, GSL8, AT1G17340, AT2G23142, AT5G43910, PUP6, AT3G26020,
AT3G14595, EXO70E1, AT2G13660, AT1G48390, AT3G05940, ZIFL1, AT5G51150, TAP38, AT2G20100, PnsB2, CYCA3;3, AT2G44310, AtIPCS2, AT2G14160, MSR1, AT3G21215, AT3G58640, ATN1, AT3G24420, MAP70-2, AT4G01735, AT4G04650, PGIP1, AT3G57780, FMO,
AT1G20360, AT1G51405, AT5G19720, AIL7, CBSX5, AT3G58730, MYB80, PID, AT2G20722, AT2G17920, LCR40, AT4G22900, AT1G70030, VDAC4, AT4G28811, AT4G05018, AT4G28940, AT1G80810, AT3G47070, bZIP4, UBL5, NRT1.9, ZFN1, WOX4, TXR1,
TOC132, TRN2, MYB17, AT1G47495, APO1, AT5G04730, MIR159b, ENODL20, AT5G05795, AT5G62660, AT5G43200, GDI1, AT4G31895, CPK5, AT4G33700, DCL3, AT5G04350, AT3G46990, AT1G05670, POR C, NUDT17, GDU2, AT2G27710, CSLA10, TPPH,
ABCG2, AT3G26511, AT3G22968, AT1G14480, AT4G18596, AT4G38250, AT3G17410, IREG1, AT1G01660, NPR3, AT5G56590, PP2C52, AT4G19180, AT3G58200, AT5G25050, KP1, FH6, ANX2, AT4G15640, AT4G17440, AT3G43431, AT1G61760, ECT7, HB23, AT5G46010,
AT3G13910, PPC3, AT1G23910, AT5G15660, AT4G32924, AT4G22440, AT4G18500, AT4G16451, AT3G45830, PRK1, AT2G35155, AT1G34150, AT1G48730, HAP8, EXO70D1, AT5G11020, CDKD1;1, RHA2A, AT2G05914, AT2G22050, AT2G18890, AT3G61723, NP3, AT5G20100, PPR596,
AT1G61980, SDS, emb2726, WOX13, AT1G09250, J2, NACA3, AT1G07200, RGL2, AT4G26950, AT5G25410, AT1G63290, SDG11, AT4G32620, AT4G17810, AT5G50120, AT2G35540, AT5G09462, AGP1, AT1G47810, LOH2, AT5G55770, AIM1, AT3G27700, GRP-3,
SPS1, AT2G31930, RPS14, SRO2, AL6, KNU, AT2G03740, AT2G10975, AT3G50200, AP19, CLPB2, GSL1, KNAT5, ABCB9, AT5G12310, AT5G41612, LSH7, AT1G70740, AT5G62150, AT3G23680, AT4G08990, AT3G17370, RUP1, NF-YC8, ELIP2,
AT1G72240, NUDX15, AT2G18920, CIPK4, AT1G06840, AT4G28330, AT5G35470, BLH7, AT2G23530, AT4G39753, AT4G18465, MIR839, AT1G21740, RPL18, AT3G50650, LCR50, AT1G02710, AT1G15670, UNE12, AT2G26190, AT5G43180, MAF4, AGO10, AT1G68430, AT4G23390,
AT3G27290, AGL48, XCP2, AT3G48840, AT3G03500, AT5G48940, AT3G08650, UBP1, PK1B, EFR, AT2G29430, VEL1, RTFL9, AT1G02020, LPAT3, MIR169l, AT1G28305, RLP29, AT5G27860, AT2G15980, AT3G22080, CYP711A1, AT2G03610, AT5G01430, RDUF2,
ARLA1D, AT3G03700, CYP84A4, AT1G11160, PERK15, NFU1, PPa2, AT4G34588, AT5G42720, PGSIP3, AT1G47765, ABCG22, AT5G07400, LCR48, PDV1, SDD1, SRF5, GA2OX4, ABCG42, SUC5, VGDH2, SHA, AT4G24265, AT3G26760, AT4G01410,
AT3G22415, MYB14, XPB1, RGXT1, SUS3, ERF9, AT1G60783, PRXCA, AT2G36724, AT2G30050, MIR319a, AT5G19900, AT3G45555, AT5G51190, AT2G23945, AT4G23530, AT2G04370, AT1G07990, AT5G49690, ABCA1, ABCG40, AT3G17380, NRB4, UCC3, AT3G01350,
AT5G53840, AT5G12460, AT1G69572, AT4G38950, AT1G68160, MIR168a, J8, MIR162b, AT5G14150, AT5G62960, AT2G16955, HP6, AT1G22170, TLP9, GCP2, AT5G05020, cPT8, GATL10, AT1G68810, CYP86A2, AT3G26616, SEP2, HB33, AT3G23420, AT2G32210,
AT4G16695, ICU2, RTFL12, AT2G01580, AT2G05260, AT5G19870, SLAH2, TBL32, AT3G66652, AT3G17340, AT4G10260, NRAMP2, AT1G24090, AT2G17650, AT1G06050, ENODL19, CNGC1, AT4G24750, AT5G22470, AT1G58060, AT5G43190, AT1G22190, AT5G40000, AT3G52240, SCR,
AT1G45170, AT5G36200, AT4G10925, AT1G16515, QWRF2, AT5G06670, PDX2, LOX5, AT5G20181, AT5G51510, LCR16, SBE2.2, ACHT3, TIFY8, AT5G01990, ARASP, AT3G61310, AT2G31460, SWEET3, AT2G32785, AT1G55680, AT2G27090, AT5G16030, AT3G47400, AT3G59660,
AT5G59830, APL4, AT3G28620, AT3G54760, AT3G46690, AFB5, AT5G64735, NRP1, AT1G06450, AT5G15640, BCA4, COX17, CRF4, AT5G52882, ATSDI1, AT3G22510, AT4G08039, UMAMIT29, ALE2, AT5G07810, AT1G07040, MYB118, AT1G72010, CYCA1;1, AT5G09463,
CYP78A8, AT2G01460, B160, AT3G13175, AT4G14300, AT3G47050, TAS1B, REV1, CLPB3, FMO GS-OX3, AT5G08650, AT3G28925, AT5G41800, AT1G29952, TCP1, AT5G63940, AT4G00880, AT5G23130, AT5G05965, AT3G02620, SYTA, AT5G53205, AT2G42040, AT2G47280, AT3G11390,
AT5G67630, AT5G65300, TCP3, UGT72B3, AT3G28958, AT5G47160, AT5G37474, AT5G06480, EYE, NAC076, AT1G20970, OEP37, AT2G15320, AT5G01200, AT1G76620, AT1G73440, AT1G26590, LPP2, AT5G65170, MYB102, AT5G51560, NIMIN1, LCB1, AT4G22170, CST,
AT5G37310, AT5G41770, FAB1C, AT2G37530, AT1G29965, AT4G02480, DHDPS1, AT3G50910, AT1G74545, SUT2, NPY2, AT3G41761, AT1G50020, SETH2, PAP1, CRF1, LEW1, AT3G15395, AT2G32295, AT1G07160, DREB2A, AT2G31335, AT1G63110, AT4G27450, AT2G32788,
AT2G17990, AT1G74680, ARR9, AT3G46110, AT5G36925, NAC032, MYB3, AT3G27320, AT2G47970, AT1G65720, AT3G51990, TFL1, AT5G22210, AT1G24735, AT5G57860, AT1G01300, AT3G59590, AT4G13650, AT1G54775, AT2G42975, AT3G20395, AT1G55840, JAX1, FUT5, AT5G04980,
AT5G42350, AT5G42430, AT5G22530, AAE18, NUDT8, AT4G00872, AT3G02400, AUG3, UPS2, NRT1.1, RHD2, IMPA-7, AT5G19060, AT2G30300, MORF9, AT5G26100, MYB73, AT3G03240, AT1G32980, LCR3, AT4G29590, AT1G07870, AT2G18770, AT1G67120, AT3G11210,
CAND1, UBA1, GLR2.5, MIR390a, AGP10, AT1G47786, AT1G28710, NAC047, AT5G63930, AT2G02520, PIR121, PIN8, UGE2, AT4G28380, AT4G12790, AT2G17860, AT5G46770, AT5G65600, AT3G12180, CPK17, AT1G77840, AT1G11210, CYP71B12, PAB2, AT5G10020,
SOFL1, AT3G02120, AT1G71110, PLP3a, NCBP, AT1G75388, MYB105, AT1G36732, AT4G29050, AT5G66950, AT2G27420, FRS4, AT3G22530, KCO2, AT2G03640, AT1G51520, AT4G17430, GSL09, AT4G24420, MEE15, AT1G63105, AT4G12830, AT4G16850, AT2G38370, AT3G27340,
IP5PII, AT5G11325, AT5G57150, AT1G70810, AT1G22490, AT3G01810, AT3G09010, AT4G29033, AT5G37740, DTA4, AT5G63250, AT5G53880, AT3G03790, AT3G57700, AT1G63470, AT1G49050, MYB85, DRD1, PLC9, AT1G19320, AT3G30220, AT2G22270, PUM1, AT3G07568, AT3G21610,
DCL1, bZIP44, AT5G04780, GALS1, AT1G34575, AT1G16680, AT1G80245, AT5G39410, HON5, RLP20, AT1G73120, AT3G27330, AT1G63410, SULTR4;1, OEP7, AGL71, AT2G28060, TBL26, AT5G56880, NDL1, AT1G49200, AT4G39470, AT4G10130, AT5G42930, SOG1,
PFD6, AT3G55677, AT5G42690, AT5G40970, AT4G23440, AT3G25270, MP, ATL63, AT3G13594, AT5G60190, ATM1, AT5G35610, SWI1, LHCA3, AT1G70150, AT5G18610, AT4G18975, CYP71B7, AT3G17550, MYB104, AT2G01913, CA2, AT4G10613, AT2G47250, AT5G10625,
RTFL3, AT5G63220, DWA2, LUP1, SUVH9, AT2G28150, AT5G45190, AT4G39040, MIR394a, BLH6, CNGC5, LCR27, BETA-VPE, CLE44, AT5G54660, AT4G20790, AT2G40435, AT5G44770, AT1G51970, AT3G01310, AT1G16210, AT2G31210, AT3G59210, AT2G23118, HVA22C,
AT3G05936, AT5G56440, AT2G21080, PBP1, AT5G04120, AILP1, AT3G63233, AT1G29357, AT3G45851, AT5G51880, LCR47, AT4G31330, AT4G35120, AT1G76450, AT3G49480, EDS5, VAMP721, AT5G42235, CIB1, AT3G08660, VPS28-1, WRKY49, HIR2, EMB2761, ATRZ-1A,
AT5G51250, AT5G33370, AT5G21222, AT1G54820, MIR407, AT1G19370, PIF3, AT4G14096, AT2G03810, AT5G47710, AT4G37220, AT2G34340, AT2G40530, AT2G27270, SPL10, EHD1, AT1G73066, AT2G44600, AT4G32780, NANA, AT3G53065, AT1G60010, AT3G22720, UBC29, AT5G57410,
AT1G16760, SLD2, TT16, DL1C, AT1G13605, HLS1, AT2G16630, AT3G26460, DRT101, AT3G54390, CAM1, AT1G04340, COI1, ILR1, AT1G48195, AT4G38670, AT2G43120, AT1G07680, AT1G14340, GLR3.4, MAKR3, AT1G19930, AT3G48390, VIN3, ABCB19,
OASB, ABCG11, AT3G50940, AT4G25160, AT3G42160, GAE4, AT5G64030, AT4G36390, AT3G05910, emb2394, AT5G45200, AT1G16750, NAC046, AT5G42765, AT1G28760, PHOT1, SYD, AT3G52800, AT4G02620, AT4G39235, AT5G46170, ACBP3, AT1G30600, AT4G24310, RABA1f,
AT2G29320, EDA40, AT1G23201, IMPA-6, AT3G48420, NLP7, MIR2111b, BOR1, AT5G42200, AT2G46890, AT2G36632, ARL2, LSU4, AT5G53990, AT4G28290, AT1G80360, AT5G44040, AT3G23255, TPR16, SAMTL, SNAP29, AT3G13480, PAL4, BCAT7, AT4G23870,
AT2G05050, AT2G38900, AT2G25605, PDF1.2c, AT1G58400, CYP71A22, IDD7, SAP18, AT3G10880, AtRZ-1b, AT1G31310, AT2G20805, AT1G02620, AT1G21975, AT4G12840, AT1G71700, MAPKKK16, AT1G76660, ATHB13, LBA1, AT1G80700, AT5G14770, RTV1, RIP1, AT3G54925,
AT3G06840, AT2G18600, UGT72E1, IDL1, AT5G14970, AT3G06125, AT5G49960, AT5G15030, RCK, ERD1, AT5G50011, AT4G33565, AT1G34570, AT5G51470, NTF2A, AT4G29600, AT5G40545, GDU1, AT3G48180, At17.1, AT4G17660, FAF2, AT1G23030, AT2G42320, AT2G25250,
CYP704B1, AT5G01250, NF-YC3, AT4G34975, MIA40, AT3G59620, AT3G25233, AT2G37930, CLE19, AT3G55930, AT4G21920, AT4G10360, AT1G21327, AT5G24130, AT4G27480, AT2G19790, AT5G06700, AT3G26700, AT5G20820, AT3G59926, AT1G07520, PAP28, AT1G68552, PRA1.F4, AT3G23190,
AT2G47390, AT1G20910, AT3G28960, AT3G59230, AT3G14172, CDT1, IDH-VI, ALDH2B4, DFC, AT2G18930, BTI2, AT2G34655, AT3G59150, FAF4, AT2G19802, AT3G21710, AT1G49310, AT4G04690, AT2G20830, AT3G16970, AT3G46875, DPB, SKOR, AT2G46150, AT2G31710,
AT4G26701, AT1G11950, AT2G13295, AT4G23080, FZR2, AT5G48490, AT1G56130, BLI, AT5G11130, BGLU15, mtLPD2, IRE1-1, AT4G26675, AT1G06560, AT1G64830, AT4G31110, AT3G21338, AT1G05577, SCRL20, AT5G16870, PLDGAMMA1, AT1G68470, AT4G31640, AT3G17940, ENODL15,
MIR395e, NF-YC11, RSZ22, AT2G02410, AT1G70400, HCF109, AT5G23460, AT1G04030, AT3G52748, ARR15, AT1G10585, AT2G29790, AT1G20120, AT2G32090, AT3G15440, MYB111, ARF16, AT1G54440, AT5G16285, ERD3, ASF1B, AT3G02910, AT5G45690, AT3G49140, AT5G14710,
DREB2B, AT1G12810, AT1G03730, AT1G47370, HSL1, GATL2, AT5G66815, AT5G57910, ASG8, AGB1, NOI, AT2G34590, CRK1, AT5G01860, AT4G32860, AT4G23520, AT3G29130, AT1G23070, AT1G68730, AT3G55050, AT5G61570, HSC70-1, AT4G23930, AT2G36150, AT3G09050,
AT2G03410, AT3G45210, AT5G17070, EDA34, OFP18, ATN, AT3G08030, RanBPM, AT3G13560, AT5G50860, AT5G20950, AT5G09340, ATG8E, AT5G02330, SPK1, NDC1, AT1G18950, AT2G19710, AT5G13130, AT3G15650, PRR9, AT3G28155, AT5G38520, AT5G42895, AT4G34540,
SFP2, AT4G33040, AT3G22220, AT5G55270, AT4G37295, AT1G32280, AT1G11070, AAC1, AT1G72120, FD, AKINBETA1, MYC3, CZF1, AT2G04925, AT2G24950, EBP, CDS2, VPS46.1, AT4G26483, AT4G11690, VPS60.1, ABCG18, AT5G06120, UBP23, AT4G33985,
DAR2, EBF1, AT2G38420, XRI1, AT4G17250, AT2G03560, AGL21, GDCH, AT5G58680, UMAMIT15, AT4G34400, AT3G02290, AT4G18150, AT1G03620, AT4G17150, AT5G59540, RAP2.4, NRPD1A, AT3G28710, AT2G27570, AT4G06490, TRN1, NEK5, AT2G42110, MSL10,
AT1G54240, AT3G11385, SGR9, AOX2, AT5G43755, AT2G31940, PLR1, AT1G59710, UMAMIT12, AT2G20050, Phox1, AT3G63003, AT1G71695, AT3G59570, PP2-A2, AT2G03260, MYB107, AT1G71900, CYP86A4, SDR4, AT1G35780, ARF10, OVA1, AT2G33320, AT4G07950,
HESO1, AT1G68420, LGT8, AT2G32150, AT3G13020, OXS3, chx28, AT4G17245, OPS, AT2G32310, AT4G18520, AT2G04090, AT1G49470, ECA1, AT2G29065, AT3G47160, AT4G29654, AT2G19080, AT4G11970, LAX1, BOB1, bZIP3, AT1G22600, AT1G36920, NF-YC7,
AT5G58787, AT4G22990, AT3G60810, TBL11, GAD4, AT5G21900, AT2G28140, AT4G24231, AT2G35360, AT1G21520, AT5G21030, AT2G27700, AT4G01020, CRF12, AT1G69990, ATPK7, AT1G78110, CKX6, bZIP2, UBC14, AT3G25727, WRKY39, AT3G44428, SYP21, AT4G07786,
AT5G49900, AT2G37220, AT1G61730, AT5G61560, AT2G32110, IDN2, AT1G05562, BUBR1, AT5G12236, AT3G14410, Nek7, AT4G02160, SK13, AT3G61390, AT2G46375, AT3G61920, AT2G48080, AT2G40820, AT1G29810, LCR11, CSN5A, PHP, CID11, TPS5, AT5G41500,
AT5G14140, AT4G14358, AT5G28470, CIPK21, MIR396a, AT1G69170, AT1G69818, AT5G11370, ADS2, CB5-E, AT3G09360, AT1G14910, AT1G70130, AT3G13500, AT1G05540, GSL04, AT5G42370, CLE41, RPL12-B, GRP9, TRB2, AT1G56385, AT5G11410, AT3G19460, AT5G26620,
AT2G41550, AT2G31390, AT1G64470, AT1G20380, AT3G27140, AT4G15670, RPF3, SYP42, MAP65-7, AT3G53690, AT1G43140, AT1G61310, F8H, AT3G44160, FZR3, AT2G05420, MIR849, AT4G14290, AT3G54150, AT3G25130, RAC6, SFC, AT2G39320, AT5G17960, AT5G52940,
WRKY21, CYP71A23, AT3G02360, KINESIN-13A, AT2G20595, BRG3, AT1G34420, AT4G15270, AT3G45800, CID7, PUP5, AT5G52430, AT5G57500, AT4G12334, ARCK1, GDPD3, AT3G04470, AT2G46600, ENT4, AT2G33620, AT3G20380, AT5G57887, AT3G29075, AT1G07473, AT2G24617,
AT5G01140, AT4G08740, AT1G05330, AT1G20750, AT1G06360, AT1G15772, EIN3, AT5G48220, AT5G49215, PCB2, AT3G56930, AT5G46550, AT5G03390, CYP77B1, AT2G30710, AT1G30282, AT4G20800, NYC1, TPPE, AT5G22460, AT5G35160, AT5G47540, AT2G26720, DBP1, AT5G06940,
EDE1, AT1G19530, scpl50, AT2G45340, AT4G09965, AT5G18490, AT3G46240, AT5G10278, SFP1, AT5G18661, THO1, MUM2, DUF 10, AT3G28550, PRE5, AT4G39985, NIP2, LCR66, AT1G25300, AT1G76440, RHA2B, AT5G53570, AT2G46580, AT3G54160, BGAL3,
AT4G33230, AT3G23930, STM, AT4G15840, AT5G40155, AT1G50325, NAC074, AT1G20735, MPC, ELF8, AT3G23870, AT4G37445, PDE345, AT3G51750, AT5G36001, AT5G05420, AT5G17850, TUA6, AT1G79020, AT2G38610, PES1, NEK4, AT5G12350, AT1G48510, AT4G32360,
AT1G61920, AT1G23520, AT5G04710, AT3G02370, AT3G18940, LOL1, SK4, LCBK1, PDCB4, WAV2, AT1G78820, DTA2, SK41, AT1G54200, AT3G53580, RHB1A, AT2G02880, AT4G24300, AT3G27420, STN8, AT5G41380, AT1G27220, AT3G25660, GATL5, AT4G29100,
AT3G48060, JLO, LKP2, CNGC14, CBF4, HSF1, RLP24, HMA5, AT4G36560, AT1G76190, AT3G42940, SUA, AT5G46871, RGLG3, AT2G47740, AT3G10585, AT5G03830, AT3G24510, AT1G70782, AT1G17830, YUC3, GT13, iqd15, GSTF10, AT5G15340,
CYCA2;4, ET2, AT5G24190, AT1G09195, AT1G33910, AT4G06676, AT1G26680, AT1G50660, AT1G50603, CCP2, LAS, GID1C, AT2G25460, MLP423, AT5G55856, AT2G05270, AT4G03566, G-TMT, AT1G03050, AT1G22882, AT2G37520, AT2G02870, AT2G25480, AT5G22150, AT4G39240,
AT3G19055, AT4G38790, AT4G05430, PROT2, AT4G14370, CP5, UGT71B1, AT4G23350, AT5G53144, AT1G24148, AT4G27880, AT4G13590, AT3G44820, HIPP27, AT5G54400, AT2G38410, AT1G31850, AT4G22360, AT3G03510, OBF5, AT3G60210, AT4G36590, AT5G26740, LCR24, AT1G15490,
AT4G18530, MRLK, AT1G66860, GLYI8, MEE65, AT3G26934, RECA3, AT5G11770, KING1, ckl8, AT1G69900, C2, TCP8, PKR2, AT2G36355, AT3G07790, AT1G07135, CB5-C, AT1G02320, TET5, IQD14, ATTPS6, AT2G16710, AT1G52350, BBX19,
AGP18, AT1G31550, PAL1, LPPbeta, AT5G01030, ASP1, AT1G76590, PUB22, AT4G24090, AT5G60548, AT3G30235, CYP705A25, AT3G01326, bHLH121, AT3G51057, AT3G26950, PSI-P, AT4G16100, AT3G13310, ABCB15, AT5G06370, AT2G38510, AT1G05320, AT5G53730, VPS35C,
AT2G03938, BGLU6, AT2G22930, APG7, VAG2, AT3G52480, LCR30, AT2G28085, AT3G13770, AT2G39851, AT1G23074, FDM1, TIM44-2, AT2G28400, MYB113, AT5G03795, MIR395c, MYB79, GRP2, TBL42, BRCC36A, AT5G14920, MYB86, AT1G66480, AT1G30860,
AT4G17565, AT1G27135, AT1G19086, AT4G00910, AGL14, UBC36, THX, AT5G06060, AT3G22580, LCR82, AT3G46910, WRKY18, AT5G02440, AT5G55855, AT5G06330, HTA11, AT2G43230, PDV2, AT2G27680, AT3G61898, EMB2759, AT3G62050, AT3G12345, DOF2, AT2G43945,
AT5G10980, AT4G00250, AT3G10180, NAC050, AT3G19500, AT5G18160, AT4G04630, AT2G16510, AT2G24030, MBD9, AT1G03540, BPC3, AT3G56408, WNK1, AT3G42870, GEX2, CLE25, AT3G04960, AT1G16670, ZIP6, GT72B1, CUL3B, AT2G42080, AT4G38480, SPP1,
AT1G28000, HA11, AT3G56570, ATL5, AT5G37560, AT1G18770, ARA-2, AT3G61660, SKIP5, AT2G19420, AT2G42360, AT1G57540, AT4G37100, SNX2b, SULTR1;3, AT5G54580, AT1G70110, XGD1, AR401, AT5G65687, AT2G44430, AT1G09400, CLC-C, AT5G28910, AT4G10507,
AT2G41060, MIR167a, AT5G61190, AT5G66440, NAC088, IQD12, AT1G02040, MPK16, AT3G52580, ABA4, BSK9, AT3G09440, AT4G01460, AT1G11550, BPM1, AT2G18530, ROC5, TBL36, AT1G52342, AT3G03272, AT3G03440, AT1G65032, bHLH39, AT5G37160, AT4G10140,
AT5G18130, BRIZ1, CNGC8, RALFL26, AT3G16070, ERF4, SPH1, AT4G18630, AT2G25697, AT5G46780, AT3G61670, AT2G18570, AT1G06810, MIR447c, MIR397a, AT2G28330, SARK, AT4G22233, FLN2, AT4G16050, DML1, CUL1, AT1G51645, AT2G03955, AT3G30247,
FIO1, AT1G78882, emb2411, COP1, AT3G50840, TED3, WRKY23, AT5G56690, AT1G71528, NEK2, UNE1, AT3G01660, PP2-B14, PUB38, AT2G38995, AT5G03750, APK2B, AT3G32200, pBRP2, AGP26, TGA7, AT1G64180, MEF3, HY2, AT2G04070,
SGP1, AT5G56530, SPL15, SERK5, FOA1, AT5G40980, ATXRCC1, EXPA6, PI, AT2G10965, AT3G05570, NIT2, AT4G02660, AT3G02315, SBT4.12, APS2, AT4G14020, AT1G19160, AT1G80640, ZML1, CDS4, AT4G39670, AT1G53430, AT3G07450, AT5G51360,
MTO2, CPK33, AT4G17990, HA9, PUM18, AT2G45300, AT5G63410, SON1, cPT9, AT4G36032, AT1G25550, AT1G44160, TPI, AT4G20040, AT1G50730, AT4G16140, AT4G16000, AT3G56430, AT1G33170, LOL2, AT1G65342, AT1G11940, FKF1, AAP7, AT1G79510,
AT4G21895, AT1G47340, AT2G24800, AT4G21780, AT2G34200, AT1G74300, ACD2, AT4G35510, SCPL7, AT5G66050, CML42, VPS26B, NAC103, ATDUF1, AT2G35900, AT1G11175, AT1G33340, AIR9, EMB2799, AT1G48190, AT4G38052, CB5-B, AT3G55240, AT5G01880, AT4G11800,
EDA21, OLEO3, AT1G03320, RR2, AT1G36730, AT5G47130, AT5G45440, AT5G63063, AT1G08670, AT1G17080, AT5G41250, AT3G61790, PROPEP4, AT2G04050, TGA9, AT2G26692, AT3G59350, AT1G62305, AT1G75370, AT4G11320, AT1G21830, HAI2, AS1, ALE1, AT1G50080,
AT1G65490, GSTU15, AT4G38900, AT2G44800, AT3G57460, OPT5, MKK5, MIR156a, AT1G52360, AT4G29110, AT3G09505, CYP735A2, AT2G15170, AT3G03100, ENODL14, POR, GAPA-2, MGL, AT1G51805, ACT1, scpl28, AT4G28100, AT2G01422, AT2G44300, AAP3,
AT4G14930, AT4G21970, SYP23, KCO3, CMPG2, AT3G26430, AT5G61997, AT3G06770, MEE9, MKK6, LpxB, AT1G58410, AGL62, AT1G20967, AT1G70944, SHV3, CYP71B30P, AT1G75490, IAR3, AT2G24230, NADK1, MNS2, AT1G80325, EXL7, AT5G24570,
AT2G34810, Tic22-III, FAD3, MC8, PFI, AT4G28300, EC1.4, AT3G15970, AT1G07380, AT5G37730, COPT3, AT3G07690, AT1G71870, AT5G56220, MIR166f, AT5G50290, AT3G10190, AT2G34400, AT2G20625, AT3G50040, AT3G28580, AT3G56130, ABI3, AT4G38810, LOX4,
E12A11, AT4G09090, AT5G56040, AT4G34220, GATA14, AT4G18930, AT4G38781, GSTU12, MES5, AT5G07310, VHA-A2, AT5G67170, AT5G10460, AT3G13980, AT2G28120, DAR3, AT1G48745, AT1G72860, AT5G42680, AT5G35603, AT3G16230, AT1G20940, HCF106, BAS1, UCL1,
AT3G03350, CSY5, AT4G17900, LGO, AT1G51300, AT4G08460, AT2G44660, AT2G37420, FAF1, AT3G20490, TED4, ATNTH1, AT5G04170, AT3G03010, AT3G24535, NRS/ER, ARFB1A, AT5G48290, GOX2, RCF3, AT1G65920, AT5G35830, AT1G08050, AT5G47550, AT5G15870,
HCHIB, AT1G80120, AT3G28600, PRA1.A2, AT3G56590, AT3G02880, TBL35, AT4G10490, AlaAT1, AT1G34030, HDG12, YUC9, AT2G40360, ML2, APC8, PLA-I{gamma}1, AT5G67040, PBC2, AT1G12180, CHX21, AT3G60850, AT5G56075, AT1G65570, AT1G15430, AGL58,
AT2G46380, AT3G09340, AT5G07152, SNF4, AT1G16220, AT3G51290, MIR776, RUG1, AT2G04515, AT3G20230, AT1G47680, RPS17, AT-HSFA7B, AT1G62900, AT5G03440, AT3G30820, AT1G09980, AT1G28120, EIF4A1, MYB96, ZPR2, AT4G16200, AT4G12090, EXPB1, AT3G55430,
AT5G38170, NAC014, AT1G24320, AT1G23720, AT2G34380, AT2G43445, AT1G35410, AT2G34290, RPT5B, AT3G54290, SHN1, AT3G62380, AT5G39581, AT4G11560, SURF1, WOX8, AT3G16280, AT1G64050, AT1G29951, AT4G29680, AT2G16385, AT2G03250, AT3G23390, AT3G22940, NVL,
XXT4, AT3G04350, AT2G07042, TY1, 4CL1, AT5G05657, AT3G18470, AT1G55525, ML1, AT3G15357, AT1G03720, RBP1, RLP38, AT1G26550, HDG10, AT4G17998, AT5G26617, AT4G16720, CRR2, PNP-A, AT1G03260, AT1G77680, AT5G25970, BEH3, AT3G63070,
MIR831, ECA2, AT3G18950, AT4G00160, AT5G46500, AT4G24610, AT5G62860, AT4G27590, AT3G06620, ATCHX8, GGPS3, AT2G36410, AT1G78880, AT1G79620, AT5G61680, AT5G52547, MKK4, AT4G19050, NCLPP7, AT2G30160, AT5G26710, RIN4, AT4G19890, KAN3, AT4G27400,
AT4G39170, AT2G45590, AT1G13570, AT3G51370, CKX7, TOC34, AT1G17150, AT4G21240, AT1G70970, CRY3, TBL12, CYP705A21, PGR3, AT1G24388, AT4G03115, LCR15, AT5G57790, AT5G42460, AT2G10550, AT5G54780, AT5G53500, XTH28, AT5G12470, SRF6, AT3G45285,
AT5G09310, MCM10, AT4G15930, AT1G16635, AT2G38970, TRM21, PERK3, NAI2, HSA32, AT3G18020, AT4G38215, AT1G54460, AT4G15700, ATRPAC42, AT2G26511, AT1G68780, AT5G39785, AT2G26030, AT3G19100, AT4G11570, UBP3, AT5G65609, EPS1, TOPP9, MSRB6,
ELF4-L3, SKS1, AT5G38210, AT1G76800, AT2G11620, AT1G29950, HAT2, AT3G50190, AT1G63220, AT5G07040, ACHT4, AT5G15940, AT1G49580, AT1G62170, RNS3, AT1G43145, AT3G12350, AT3G12840, AT2G38920, AT3G18640, AT1G10020, OCT5, AT1G74860, BZO2H3, H2AXA,
AT3G06090, MIR166g, UVR3, AT1G15060, NTL, AT3G47210, AT5G14160, AT2G43440, AT2G23440, AT5G13770, AT1G67720, AT4G27740, AT1G72890, AT5G55830, CRY1, AT5G17470, AT1G62840, UPB1, AT1G18745, NRPB6A, MSI1, AT2G19290, AT3G15350, AT5G38310, TAF2,
AT5G50370, BRXL4, AT5G03130, WAVH2, AT2G38680, ECT3, SPL7, AT5G64190, RS2Z33, AT5G31412, AT4G04730, AT3G14880, HYR1, AT1G55360, CUC1, AT3G56520, AT4G38050, AT1G31772, ZIF1, CW9, AT2G41445, AT2G22426, AT1G63960, KCS5, GATA26,
AT5G52740, AT4G26060, AT2G47670, SWI2, NUP1, CAM8, AT2G20463, AT3G47410, DAD1, AT3G23310, AT1G30740, AT3G05540, ARIA, LCR72, SUMO5, AT2G24990, AT5G38270, MIR166c, HEMA3, AT3G23200, PSD, AT1G53660, AT5G66550, DWF1, ERF7,
CP1, CR4, AT1G22730, AT5G03580, PUT4, AT5G19950, AT2G41890, MYB3R2, AGD9, HK2, AT3G01740, AT3G51320, ERD7, AT5G39471, AT5G41140, AT1G09580, PUM8, AT4G11870, PSK5, ARP9, AT5G47970, FLA5, AT2G46420, AT1G28160, FRB1,
AT1G61600, GSTU4, ACS, AT1G33830, AT2G27505, AER, AT3G04545, AT4G03230, CYP76C3, AT2G25430, AT5G14210, AT4G35380, RIC7, MSBP1, AT3G27050, AT3G23690, AT5G57010, AT5G65590, DUF6, TFIIB, AT1G62870, AT4G27885, AT4G29560, AT1G18265, FAP2,
BBX26, AT3G14480, AT2G24615, AT2G16050, AT3G30280, VGDH1, AT5G55560, AT1G16630, AT4G09340, AT5G01300, PGDH, AT3G57280, AT5G52070, AT4G22165, RALFL28, CAM4, VHA-A3, AT5G24760, ARO1, AT1G16310, AT5G03870, MSRA5, LBD11, AT2G14900, ELF3,
AT5G39490, AT1G07476, AT2G40230, AT5G60370, AT5G35945, RPL9, AT3G11760, EMB2279, AT3G08620, OTP81, EXPA9, AT1G09550, AT5G08139, HCF164, AT2G03000, G6PD1, DOR, AIF1, MYB7, BAK1, AT3G44970, AT2G31271, AT1G44020, AT5G53780, AT5G19257,
HGO, AT4G02800, AT5G49260, VAMP727, AT3G54270, AT4G31270, AT2G18750, DGK6, AT1G68850, MAPKKK9, AT5G07940, UDG4, SDN2, AGP9, FAD2, AT2G39860, AT1G60970, AT2G03470, AT4G03120, CYP71B32, GALS3, AT2G22145, MEE11, AT5G47170, AT5G44578,
AT4G03010, AT5G22920, UPL5, SCAB1, AT5G26160, RAD23C, AT3G62070, ABCG14, AT3G05975, AT4G31360, AT1G48200, CYCA3;4, AT3G14730, AT2G21920, AT1G75970, CYP88A3, MBD5, AT1G75260, AT1G76700, AT1G22630, AT5G27220, AT1G12170, RLP7, AT2G40240, AT2G33180,
AT1G23450, CLE42, AT5G12950, AT5G63290, AT5G55550, BGAL4, SUS6, AT2G16200, AT4G18282, AT3G30460, EXPB4, BEL10, AT3G46220, AT4G38380, cpHsc70-2, AT3G63270, AT5G06380, AT4G10680, AT1G02370, AO, AT4G22214, LINC1, PTR6, AT1G49170, AT5G26300,
AT5G63100, AT5G22430, MYB49, AT1G66450, AT1G63240, CSD1, GT18, AT5G17080, AT2G26520, AT3G20966, NOL, AT3G22260, AT5G57210, SHM7, FRUCT5, AT2G44120, HS1, AT5G64855, AT5G23380, AT1G63510, AT1G32172, KEA1, AT4G37380, AT1G29640, AT3G04600,
WRKY48, AT1G60070, ABCB11, AT1G06137, NF-YA4, AT4G30410, AT5G44150, PGA4, CuAO1, LCR45, MIR866, NPQ6, AT4G36860, AT2G39390, AT4G23380, AT3G59300, AT3G33187, AT4G37660, XBCP3, AT1G57775, AT5G55950, PLC5, AT3G16880, ARI15, CLO4,
AT3G50020, AT3G16580, AT5G17730, AT1G75190, AT5G52840, AT5G44260, AT1G14820, AT5G19700, AT3G19540, AT1G53610, bHLH11, AT3G17490, FMO GS-OX5, AT5G06610, SWC2, CXE12, AT3G25200, GSTU7, AGD6, SCP2, AT3G44070, AT1G64540, AT3G19330, IRX15-L, AGL56,
MIR851, NAT8, AT1G05650, NAC077, AT4G25580, AT1G78450, AT1G33050, AT1G35255, AT5G55430, AT3G13190, AT5G28010, AT1G26790, DFB, AT3G56540, NIK1, AT4G04750, AHL18, AT1G14755, AT5G10570, NTRA, KT1, AT3G49350, AT2G39870, AT1G61065, AT1G30795,
HOL3, AT2G27228, AT2G11910, AT3G50380, AT1G13380, sks12, AT5G24430, AT3G16660, AT4G14746, AT1G80940, AT3G46570, AT4G27390, AT5G20045, ZIGA4, PSY1R, AT5G06043, bZIP68, AT4G25870, AT1G21810, AT3G25970, ABCC13, AT4G05060, AT3G01750, LCBK2, MIR393b,
AT2G06090, TUBG1, AT2G35130, AT5G39580, GUT1, AT1G28060, ARAB-1, AT1G67640, AT4G13990, AT1G07280, AT4G00560, BSK10, AT2G22750, AT5G48657, SPL4, RBL4, AT5G53020, AT1G30910, AT5G08010, AT5G60820, AT3G54550, CSTF77, GulLO3, AT1G04501, AT3G59440,
EMB3144, ATL3, XTH8, BRL2, AT5G35120, HVA22H, AT1G78500, AXR4, AT4G37210, AT4G25330, FLA17, RGF2, AT1G24600, GRI, AT2G30540, VIIIA, AT4G23670, AT5G67460, AT5G01020, AT2G32000, AAE11, NF-YC9, AT3G05858, Pnsl5, ABCG1,
AT1G15850, ERL2, AT3G14860, ELC-Like, HMGS, AT5G12240, AT5G16360, AT2G26380, AT5G03560, AT1G28570, AT2G14270, CDI, AT5G44630, AT2G19146, SNL5, AT3G52260, AT3G43960, AT2G23940, AT2G32885, AT5G07410, BRX-LIKE3, AT5G15815, VAM3, AT4G30020, AT4G30130,
AT1G49475, PUM2, AT3G28310, ATG18H, WIP3, RKF2, AT3G42850, CcdA, AT4G22730, AT5G10970, AMY3, AT4G07820, AT2G40200, AT5G24710, AT5G01090, TOPP5, AT2G16220, TET14, AT5G40830, SUVH5, AT1G12380, HA6, LOG2, AT1G06060, AT3G44800,
AT1G20760, AT1G51580, CHX18, AT5G46810, AT5G41760, AT1G03746, GRF1, AT5G48750, MSR2, AT3G45630, AT3G47200, RPS2, AT2G32340, AT3G01490, AT5G24880, XIK, CGA1, AT3G06330, ACA10, AT3G53850, SRF2, NUDX27, AT4G31630, AT5G07790, AT1G53290,
SFR2, AT4G19440, AT1G73770, AT2G28410, AT5G54210, AT2G03770, ckl5, AT1G22330, AT5G46140, AT5G41310, AT5G49015, AT1G12590, AT3G24700, AT4G01180, BSK6, AT1G06620, OCT2, AT5G44580, ROPGEF11, AT2G19320, AT5G26630, AT5G23370, UBC30, SPX1, AT3G18773,
AT4G19530, AT2G14692, CPK28, RUS3, PRMT4A, AT2G40110, ARPC1A, AT5G20885, AT3G45577, AT5G48140, AT4G22160, AT3G05545, AT3G13880, AT5G10950, AT1G62030, PCME, AT3G58220, AT5G64342, AT1G36970, AT1G09660, GAT1_2.1, AT1G16940, IPS1, AT3G45390, AT1G76994,
AT1G59630, FAB1, AT5G60630, AT5G55580, ARABIDILLO-2, AT2G26440, TMT2, OFP5, AT3G62140, AT5G15948, AT4G26940, SDR5, AT5G16680, AT5G26800, AT4G18820, AT3G43833, AT2G43795, AT5G43540, AT4G29035, UGT71C1, PUM20, CUL2, AT4G24290, AT2G04305, AT2G16300,
AT4G15660, WOX2, CML38, AT2G36295, AT2G24360, AT2G21680, AT3G42155, AT1G28100, AT1G22060, AT1G77660, AT1G26798, CBF1, AT5G51055, ANAC087, AT5G25960, AT5G35475, AT2G30960, LCR31, GN, LCR42, AT3G26490, AT1G57790, AT1G29850, ATX1, AT2G04020,
LARP1a, AT1G70960, SIR, AT4G26488

Family: C2C2dof
Product: Dof-type zinc finger DNA-binding family protein
GEO sample: GSM1925177
